# GTF2B (general transcription factor IIB)

Organism: Homo sapiens
Source: ChIP-Atlas target genes
Method: ChIP-seq peaks within 1 kb of the transcription start site, averaged over public experiments; at most 1,000 genes are listed

Genes ranked by mean peak score (1000):
WDR74, ATF4, OAZ1, SIRT4, ARL15, TTI2, JUND, PRDX1, TUBB4B, H2AX, H2BC5, H2BC21, H2AC21, H2AC20, GADD45B, SRSF6, CDKN2AIP, HERPUD1, RHOB, EIF4A2, ZBTB4, POLR2A, EGR1, RPS3A, POLDIP3,
H3C2, ZBTB37, H2BC11, H2AC11, RPS12, UBE2S, C12orf57, RCC1, ZNFX1, UBC, RPS27, H1-10, BRD2, IER5, CCDC80, MTRFR, GAPDH, H2BC4, H2AC6, H2BC12, H2AC12, ID1, H2AC19, H2AC18, H3C13,
H3C15, H3C14, H1-2, RPS6, MAT2A, SKP1, RPL3, G3BP2, SFPQ, H4C15, H4C14, FUS, RPLP1, H3-3B, MKNK2, SRSF2, MFSD11, NPM1, TOB1, EEF1A1, SRSF7, EHD1, EIF1, H2BC18, RGS2,
HNRNPH1, DDIT4, PFKFB3, PIEZO1, PLAG1, CHCHD7, H3C4, H1-4, PPP1R15A, CSKMT, C11orf98, HSPA8, H2BC7, H2AC7, RPL12, LRSAM1, MRPS18B, TPI1, TUFT1, SRSF3, SLC20A1, H4C4, FOS, DNAJB4, SLC16A3,
ERRFI1, PHF5A, ACO2, BTG1, POLR3D, HEXIM1, P4HA1, SPTAN1, ATF3, VAMP1, TRAF7, H2BC26, H2AC25, SGK1, RPLP0, RPL15, NKIRAS1, AMD1, H4C3, SOX4, ADARB1, FTH1, H1-3, C19orf48P, POLR2J3,
HSPA5, NXF1, SDE2, RPL36, HSPA1B, H4C12, NDRG1, RPL10, TMSB4X, RPL13, PARP2, JPT1, HNRNPAB, H2BC8, H2AC8, ACTB, DNAJA1, APTX, MCL1, SLC38A2, H2BC13, H2AC13, IFRD1, RPL5, FTL,
ID3, ID2, PTMA, RPL23, NFKBIZ, FSCN1, EIF4G2, TUBA1C, PABPC1, HAP1, H2BC17, H2AC17, PNP, RPL24, TRA2A, RPS11, H4C9, RPL37, ARL6IP1, H3C8, CIRBP, SAR1B, GPRC5A, ZWILCH, RPL4,
RPL13A, H4C11, GLUL, TCTA, RHOA, OAT, ALDOA, HNRNPA2B1, CBX3, PPIF, DUSP1, CITED2, CHAC1, RPL27A, ZNF79, SRSF1, SOD1, TXN, RPS23, ATP6AP1L, EIF4A1, CALM2, ADM, NUP214, BAIAP2,
BCLAF1, JUN, PPIA, RPL23A, RPS28, NDUFA7, TGFB2, SLFN5, H4C8, H4C5, LBH, NR4A1, CTSC, HNRNPA1, CBX5, NUFIP2, KCTD5, RPS2, TUBB3, TAF1D, BKGD, RPL22L1, RABGGTB, NABP1, CSRNP2,
ZFP36, NR1H3, ACP2, LRP6, HSP90AA1, DDX5, HSPB1, HSPA1L, HSPA1A, MTHFD2, TNFSF9, TMEM267, IER5L, NASP, KIAA1191, HSP90AB1, RPS15A, MRPL39, C12orf43, NRDC, H1-5, SAV1, RPS26, NUP42, MAFB,
SPDYC, TAF15, COXFA4, B2M, SLC3A2, FAM53C, CDC25C, AFF1, RPL41, TUBA1B, CCNL1, FAM135A, RPS8, GPX4, JUNB, MTRNR2L8, TFRC, RPL11, CEBPB, RPS20, HMGA1, CALM1, SLC16A7, ICE2, SDHC,
PSMD5, ZNF207, ARRDC3, PRKAG1, PBLD, HNRNPH3, TBPL1, TOB2, HBG2, HMGCS1, PDLIM7, GTF3C3, PCLAF, H2AZ1, ZNF830, CCT6B, CCN1, RPS24, H4C2, UGDH, ANAPC5, MATR3, SLC25A21, LIN9, RPL17-C18orf32,
RPL17, PTP4A1, PNRC2, HNRNPDL, ZFP36L1, MT1X, SDC4, RPL31, SLIT2, PABPC4, PTBP1, ITPR1, RPS16, YWHAE, RPL37A, SLC30A6, H3C10, BRIX1, TAGLN2, RPL7, RDH10, TGOLN2, STMP1, RPS7, CYCS,
P4HB, NUP133, RPS3, RPS19, PPP1R8, TMEM242, SOD2, VPS52, RPS18, SQSTM1, H3C7, H2BC9, ZCWPW1, PIK3R3, MEPCE, EIF3A, MPDU1, LOC100996842, HBG1, IER3, RETSAT, CSE1L, CCN2, DDX3X, CXCR4,
SLC71A1, MTRNR2L2, PMAIP1, SLC12A2, SOX7, CLTC, THADA, RPS4X, RPL14, KITLG, RBM12, CPNE1, RIMOC1, RUNDC3B, VIM, HNRNPU, NDUFAF3, DALRD3, KLF6, ENO1, CTNNB1, MAFA, TMSB10, NOTCH2NLC, HES4,
SEC11A, RPS13, UBB, THBS1, MTF2, LUC7L2, DNAJB1, CCDC134, SLC16A1, RND3, DDX17, RPL38, SFXN5, PLK3, ADAMTS1, C5orf34, ZNF574, TATDN3, NSL1, ACSL3, ARIH1, RRM2, DAB2, NOTCH2NLA, VCL,
NOL11, ZC3HAV1, RPS5, TMEM138, CYB561A3, THUMPD3, PKM, AMACR, BZW2, ANKMY2, TRIM28, RNF19B, PTCD2, MRPS27, RBM34, GTF2H2C, KIF27, EIF2D, LUC7L3, TPM1, RPS10-NUDT3, RPS10, RPL28, DDX39B, SEPTIN7,
KAT6A, TRA2B, GPANK1, CSNK2B, ENOPH1, CALR, PACSIN2, RPL18A, SLC7A11, ATP5MF-PTCD1, ATP5MF, TUT1, NACA, SAXO1, RRAGA, FASTKD4, ORC5, MAP3K7, CD55, TMEM209, PLOD2, MRPL40, HIRA, EEF1G, DYNLT2,
ERMARD, ZC3H6, C1GALT1, TAF12, GTF2H2, GOLPH3, UAP1, MTMR2, RPL10A, DCAF8, PEX3, ADAT2, LZTR1, PNRC1, HEXA, ERN1, MAPK1, CETN3, NSRP1, VPS25, WDHD1, SOCS4, WDR1, SELENOT, ZC3H12A,
LSM8, MRPL58, ZNF622, RSL1D1, SUB1, TTC32, AP3S2, FAU, COA1, TMBIM6, COPS4, DDX1, OXCT1, INTS6, LOC389831, FOSB, CCT8, H4C16, TEFM, SNRPB, HIP1, RACK1, TBC1D22A, RPL8, MARCHF6,
MYL6, TOMM7, KHDC4, HNRNPC, XBP1, RPL26, LDHA, RBM14-RBM4, RBM14, PCBP2, RPL9, LIAS, SLC2A3, EPAS1, GTF2H2C_2, ZNF397, PRPF38B, NOTCH2, MT1E, TOMM20, NDUFS3, KBTBD4, ING1, SRCAP, LOC730183,
CLU, OIP5, NUSAP1, NUP188, DOLK, NUP54, RIOK1, CAGE1, SLC25A4, ZNF770, RPSA, TMEM259, COX18, COA6, RAB11FIP1, RPL35, ARPC5L, MED17, EGLN3, DPH5, AZIN1, H2AC16, SRRT, NOP58, TPT1,
RPS14, RPS27A, CLHC1, THAP7, RFX3, NDUFAF1, ZFAND5, NME1-NME2, NME1, TOP3B, ASF1B, RPL29, STYXL1, MITD1, MMADHC, BMS1, STXBP3, GPR137, AZIN2, GNAS, EEF2, TTC17, CEBPZ, YAE1, LRRC37A3,
KANSL2, MED18, KDM2A, DUSP2, TAF4B, NOCT, GPX1, PSMD14, UQCRC2, MBTPS2, GCLC, EPC2, NIPBL, BASP1, CSNK1G3, NNT, SRP9, CDC37L1, KATNA1, FBXW2, CSNK1A1, EXOSC3, CCT5, ATPSCKMT, SUPT3H,
GRPEL2, RTL10, PLEKHM3, GNB1L, RPL39, RPL32, USP47, MDM4, SOX9, GTF3C6, RPS15, LATS1, LAMTOR5, BTF3, REXO5, ERI2, ATP5MC2, HNRNPA0, QTRT1, BRK1, DYNLL1, KLF7, KLF4, RAD23A, BCL2L13,
ZRANB2, SLC13A3, UBE2Z, CNBP, WASHC2C, MRPS35, YWHAQ, RRP15, HBS1L, GADD45A, ETNK1, ZFP36L2, PDCD6IP, ZNF703, TSEN15, PPP4R3A, DNAJC9, RPF2, UBAP2, RPS29, RUSF1, ZC3H15, ZNF92, GART, SFT2D3,
EMSY, ANKRD13C, FOXO3, HNRNPR, BSG, IARS1, MRPS16, SERBP1, FAM227B, SLX9, DTWD1, RPL7A, MED22, SNX5, MGME1, SLC24A1, INTS14, WDR33, TXNRD1, RPL27, NCEH1, TRAPPC4, RPS25, TRIB1, SLC39A10,
ALDH16A1, TRIP4, TMEM68, TGS1, FBXO4, USP48, SOCS1, NDUFC2-KCTD14, NDUFC2, RPL22, INTS12, GSTCD, MYC, MOB4, ITGAV, WARS2, RICTOR, NHERF1, PCNP, SLC25A16, DR1, MRPL48, GNAI3, CSRP2, ANO10,
ABHD5, ZSWIM6, RPL30, DCP1A, MRPL44, DRC9, KNTC1, PARK7, LEMD3, RPL36A-HNRNPH2, RPL36A, BTK, NCSTN, COPA, GTF3C5, NGRN, MNAT1, NRF1, TATDN1, NDUFB9, VEGFA, FMC1-LUC7L2, FMC1, UBA2, JAGN1,
TMA16, GARS1, ARL4A, UCHL5, RO60, KRT18, PDCD6, NUP155, ELP3, TPRN, NMNAT1, LZIC, ARMC1, SNRPD1, SLC7A5, MVB12A, BST2, RBM8A, RINT1, SRP68, SKP2, LMBRD2, UBN2, CDKN1A, ODC1,
H3C1, H2AC4, AMN1, PPIL2, COMMD1, CCT4, GTF2B, MRPL1, TIMM17A, NUDT1, MRM2, GTPBP10, CSDE1, POLR1E, SOCS3, SLC19A2, MAK16, H2AC15, EIF5, SSBP1, H2BC15, ELF3, GNPDA1, RPL35A, SEC24C,
KIAA1586, ST7L, CAPZA1, MRPL15, MED23, LENG8, RAD54L2, TRIM27, MYLIP, LSM14A, LDHB, ATP5PO, SLC5A3, PEX12, MRPS6, EIF4A3, CENPC, WDR4, SERPINE1, MRPL21, IGHMBP2, RAB3GAP2, KDM1A, DGAT1, PCF11,
S100A13, RAF1, RPL34, PRAME, PPP1R15B, CEP350, STX18, TIPARP, TMEM41A, IDI1, ZNF800, CYP20A1, SEC61G, RGS16, ARF6, VCPKMT, ETS2, ATP5F1B, DNTTIP2, AK1, COX20, TUBB, IMPDH2, IMP3, EPPK1,
PAXBP1, AGK, ZER1, FBXO5, ZMPSTE24, GEMIN7, ARF4, SLC1A5, CHMP1B, CCNC, XTBD1, BAD, CD83, CLK1, STX16, MAPKAP1, SRSF5, PWP1, FLVCR1, COQ9, CIAPIN1, BDNF, RBM28, SRSF10, PTMS,
ITGB3BP, EFCAB7, SF3B3, COG4, NPL, IPO7, SUGCT, SLC25A3, MPLKIP, ZDHHC7, WDR70, RBM25, EDF1, TNPO1, ANP32E, ZSCAN25, EIF3E, HAUS6, FABP5, TPM2, MKS1, MRPS14, FRA10AC1, DUS3L, NQO1,
LCMT2, MAPDA, STRAP, IFNAR1, MARCHF7, ZNF74, ZNF197, PLAGL1, GSTP1, NOP53, POFUT1, PLAGL2, KMT2E, SETD5, RPS21, SAP18, HACL1, BTD, TRAFD1, GOLGA1, CCNI, TARS1, PRPF4, CDC26, CBX4,
DDIT3, TTC23L, FAM234A, CLNS1A, HMGB2, XPC, RRN3, RGPD2, RGPD1, LSM3, RPP25L, THAP5, SLX1B, SLX1A, DNAJB9, CKS2, BOLA2B, BOLA2, TXNIP, TRIP13, BRD9, SREK1, TRIP11, RPL19, PPIH,
PCNA, MRPL20, HEMK2, PSMB2, PPDPF, CRKL, CDK1, SLC5A6, POR, ATRAID, UQCC1, DRC8, KLHL20, WDR48, SMIM15, SCN11A, PRDX2, EIF3M, LIN7C, DDX21, UBL7, CCNG1, PHLDA2, MKLN1, ATRIP,
ZFYVE16, RBM18, MRRF, SF3B5, RARS2, ORC3, PRKDC, NUF2, MCM4, KLF2, SPEN, RPL6, TOR1AIP1, RPAP3, TUBA1A, TMEM18, NUP205, HERC1, FOXJ3, MLH1, EPM2AIP1, CORO1C, WNK1, RAB5A, EFHB,
ZNF621, ATR, TRMT11, SREBF1, SCAND1, ARL14EP, RFC4, GTF2H3, EIF2B1, MED10, ACBD6, ZNF346, PITHD1, TRUB2, COQ4, HINT1, MRPL45, WASHC2A, ZSCAN12, GOLGA4, TIGD5, SRBD1, EEF1D, AMOTL2, DDX46
